# RP11-20I23.13

Organism: Homo sapiens
Source: miEAA, NPInter mature

microRNAs (1):
- hsa-miR-106a-3p
